Organism: Homo sapiens
Source: Enrichr library Rummagene kinases
Set type: gene sets mined from supplementary tables of open-access papers
Resource: https://rummagene.com/

Genes (51):
ZNF804A, ZSWIM2, CWC22, ITGAV, CPNE3, STAT1, DNAH7, WDR75, FSIP2, ORMDL1, PDE1A, FAM171B, INPP1, CAVIN2, NUP35, RMDN1, UBE2E3, ANKAR, ITGA4, SLC39A10, DUSP19, ASDURF, MFSD6, WWP1, NEMP2,
DDX51, OSGEPL1, ZNF385B, SESTD1, MSTN, ASNSD1, PMS1, DNAJC10, TMEFF2, NABP1, CCDC141, PPP1R1C, COL3A1, STK17B, SLC40A1, NEUROD1, GULP1, CALCRL, NAB1, ITPRID2, NOC4L, HIBCH, CNGB3, NCKAP1, MYO1B,
STAT4

Gene set: PMC7825356-8844261.f3.docx-114-TTN TTN
Study: PMC7825356
